QstR iModulon
Vibrio natriegens ATCC 14048, iModulonDB, dataset precise104

Regulator: QstR
Function: Competence QstR regulation
Category: Competence
Overlap with the known regulon: precision 60%, recall 13%
Method: independent component analysis of an RNA expression compendium
Expression variance explained: 1.37%

Member genes:
- QstR (PN96_RS00300): LuxR C-terminal-related transcriptional regulator [Transcription]
- PN96_RS02195: RecQ family ATP-dependent DNA helicase [Replication, recombination and repair]
- PN96_RS04580: integron integrase [Replication, recombination and repair]
- PN96_RS09060: ComEA family DNA-binding protein [Replication, recombination and repair]
- PN96_RS12260: MBL fold metallo-hydrolase [Translation, ribosomal structure and biogenesis]
- radC (PN96_RS12610): DNA repair protein RadC [Amino acid transport and metabolism]
- comF (PN96_RS12800): ComF family protein [Function unknown]
- comM (PN96_RS13655): YifB family Mg chelatase-like AAA ATPase [Post-translational modification, protein turnover, and chaperones]
- ompW (PN96_RS16805): outer membrane protein OmpW [Cell wall/membrane/envelope biogenesis]
- PN96_RS16880: molybdopterin guanine dinucleotide-containing S/N-oxide reductase [Energy production and conversion]
